# abnormal diencephalon morphology

Organism: Mus musculus (genes given as human orthologs)
Source: Harmonizome dataset MPO Gene-Phenotype Associations
Set type: phenotype
Association: gene-phenotype associations from phenotyping studies of knockout mice
Measurement: association by various assays depending on phenotype

any structural anomaly of the paired caudal parts of the prosencephalon from which the thalamus, hypothalamus, epithalamus and subthalamus are derived; these regions regulate autonomic, visceral and endocrine function, and process information directed to the cerebral cortex (Mammalian Phenotype Ontology, MP_0000830)

Genes (220):
ADCY1, AGTPBP1, AGTR1, AGTR2, ANXA1, AP3B1, APAF1, ARHGAP35, ARNT2, ARSG, ARX, ASPA, ATCAY, ATG5, ATP1B2, ATRN, ATXN1L, AVP, B2M, B4GALT1, BBIP1, BBS1, BBS2, BBS4, BMP4,
CACNA2D2, CACNB4, CASP3, CASP9, CD247, CD40LG, CDK4, CDKN1B, CDKN2C, CELSR2, CELSR3, CGA, CHD7, CHRNB2, CIT, CNBP, COL18A1, COL2A1, CSHL1, CTNNB1, CYCS, CYP11B2, DDR2, DHCR7, DISC1,
DISP1, DKK1, DLG5, DMD, DPCD, DRD2, DUOX2, DYRK1A, E2F5, EBF2, EGR1, EMX2, EPHA4, ESR1, FEZF2, FGF10, FGF8, FGFR2, FKBP8, FOXB1, FOXC1, FOXG1, FSHR, FUZ, FYN,
FZD3, GAL, GHR, GHRH, GHRHR, GLI3, GM2A, GSX1, HAP1, HES1, HESX1, HHAT, HHEX, HMX2, HMX3, HSD17B2, HSF1, HSF2, HTT, IFT172, IFT88, INSM1, INTU, IREB2, IRS2,
ISL1, KISS1R, KL, LATS1, LHX3, LHX4, LIG4, MAN2B1, MAP1B, MAPK8IP3, MARK2, MBD5, MBOAT7, MECOM, MEN1, MKKS, MSX1, MT3, MTOR, MYCBP2, MYH10, NAGLU, NAPA, NBEA, NCOA6,
NCOR1, NDN, NDST1, NEK1, NEUROG2, NFIA, NFIX, NKX2-1, NME7, NOG, NPAS3, NPC1, NR5A1, NRP2, OPHN1, OPN4, OTP, OTX1, OTX2, PATZ1, PAX2, PAX6, PAX8, PEG3, PFDN5,
PGAP1, PITX1, PITX2, PKD1, PLXNB2, POU1F1, POU3F2, POU4F1, PRL, PRNP, PROP1, PSEN1, PTPRS, RAX, RB1, RND3, RPGRIP1L, S1PR1, SCG5, SCRIB, SCUBE1, SEMA3F, SERP1, SH2D3C, SHH,
SHISA2, SIM1, SIX1, SIX6, SLC17A6, SLC6A3, SLX4, SMARCC1, SMPD3, SOD2, SOX2, SOX3, SPAG6, SSBP3, SYTL4, TAL2, TBX19, TCF7L2, TCOF1, TENM2, THRB, TIAM1, TLE5, TP73, TPH2,
TPST2, TPX2, TRH, TSHR, TUB, UBB, UCHL5, UCP2, ULK4, USP18, VAC14, VANGL2, VAX1, WNT4, WWOX, XRCC6, ZDHHC13, ZIC3, ZIC5, ZNF423

Link: http://www.informatics.jax.org/searches/Phat.cgi?id=MP:0000830
